Organism: Canis lupus familiaris
Source: Gene Ontology annotations
Aspect: molecular function
Evidence codes: IBA biological aspect of ancestor; IEA electronic annotation; ISS sequence or structural similarity

Genes annotated directly (1):
- CA6 (carbonic anhydrase 6): enables, IEA; IBA; ISS

Genes annotated directly: enables, IEA; IBA (9):
- A0A8I3Q2T6
- CA1 (carbonic anhydrase 1)
- CA12 (carbonic anhydrase 12)
- CA14 (carbonic anhydrase 14)
- CA3 (carbonic anhydrase 3)
- CA5A (carbonic anhydrase 5A)
- CA5B (carbonic anhydrase 5B)
- CA7 (carbonic anhydrase 7)
- CA9 (carbonic anhydrase 9)

Genes annotated directly: enables, IEA (6):
CA10 CA11 CA13 CA2 CA4 CA8

GO term: carbonate dehydratase activity
Catalysis of the reaction: hydrogencarbonate + H+ = CO2 + H2O.
Identifier: GO:0004089
Synonyms: carbonic anhydrase activity
Parent terms: is a hydro-lyase activity
